Pulmonary Hypertension, Primary, 1, With Hereditary Hemorrhagic Telangiectasia
Homo sapiens, DisGeNET, curated associations

UMLS: C3714844
Class: Disease or Syndrome

Associated genes (7):
- BMPR2 (bone morphogenetic protein receptor type 2): score 0.40; CTD; 1 papers
- CAV1 (caveolin 1): score 0.30; CTD; 0 papers
- HDAC1 (histone deacetylase 1): score 0.30; CTD; 1 papers
- KCNK3 (potassium two pore domain channel subfamily K member 3): score 0.30; CTD; 0 papers
- SMAD9 (SMAD family member 9): score 0.30; CTD; 0 papers
- HDAC4 (histone deacetylase 4): score 0.30; CTD; 1 papers
- HDAC5 (histone deacetylase 5): score 0.30; CTD; 1 papers
